Organism: Rattus norvegicus
Source: miEAA, GO Annotations indirect mature

microRNAs (2):
- rno-miR-290
- rno-miR-139-5p

microRNA set: nuclear migration (GO:0007097)
